Hematopoietic stem cell, Adipose tissue
Homo sapiens, CellMarker 2.0

Cell Ontology: CL:0000037
Papers: Heterogeneity in the perirenal region of humans suggests presence of dormant brown adipose tissue that contains brown fat precursor cells. Molecular metabolism 2019 (PMID 31079959)
Tissue: Adipose tissue
Condition: normal

Marker genes (1):
- PTPRC (protein tyrosine phosphatase receptor type C): reported as CD45; experiment (PMID 31079959)
